LSM1 (Homo sapiens): relations recorded in curated interaction databases

LSM1 interacts with ACTC1 (BioGRID) [PMID 30890647]; ADIPOR2 (BIND) [PMID 15231747]; AGR2 (IntAct/BioGRID) [PMID 32296183]; AGR3 (IntAct/BioGRID) [PMID 32296183]; APBB1 (IntAct) [PMID 32814053]; ARHGAP18 (BioGRID) [PMID 35271311]; BCL6 (IntAct/BioGRID) [PMID 16147992]; BEX5 (IntAct/BioGRID) [PMID 32296183]; CLIC1 (BIND/IntAct/BioGRID/HPRD) [PMID 14667819, 29395067, 32296183]; CLNS1A (BioGRID) [PMID 29395067]; CLTA (BioGRID) [PMID 35271311]; CLTB (BioGRID) [PMID 35271311]; COMT (IntAct) [PMID 32814053]; DAPL1 (IntAct/BioGRID) [PMID 32296183]; DDX17 (BioGRID) [PMID 22863883]; DDX20 (BioGRID) [PMID 29395067]; DDX23 (BioGRID) [PMID 29395067]; DDX6 (IntAct/BioGRID) [PMID 20584987, 35271311]; DNAJA2 (BioGRID) [PMID 29395067]; E2F1 (BIND) [PMID 12808131]; EDC4 (IntAct) [PMID 20584987]; EFTUD2 (BioGRID) [PMID 28515276, 29395067]; EIF4ENIF1 (BioGRID) [PMID 29395067]; ELAC2 (BioGRID) [PMID 29395067]; EXOSC6 (BIND/BioGRID/HPRD) [PMID 15231747].
LSM1 interacts with EXOSC8 (BIND/IntAct/BioGRID/HPRD) [PMID 15231747]; EZR (IntAct/BioGRID) [PMID 29568061]; FAM120C (BioGRID) [PMID 29395067]; FAM136A (BIND/IntAct) [PMID 15231747]; FGB (IntAct/BioGRID) [PMID 28514442]; FOXA1 (BioGRID) [PMID 30572598]; GEMIN2 (BioGRID) [PMID 29395067]; GEMIN4 (BioGRID) [PMID 29395067]; GEMIN6 (BioGRID) [PMID 29395067]; GEMIN8 (BioGRID) [PMID 29395067]; GLUD1 (BioGRID) [PMID 15231747]; GRHPR (BIND/IntAct/BioGRID/HPRD) [PMID 15231747]; GSTA4 (IntAct/BioGRID) [PMID 32296183]; HNRNPA2B1 (BioGRID) [PMID 35271311]; HSP90AA1 (BIND/IntAct/BioGRID/HPRD) [PMID 15231747]; IL36B (BioGRID) [PMID 33961781]; INPPL1 (BioGRID) [PMID 22939629]; LRRC59 (BioGRID) [PMID 29395067]; LSM11 (BioGRID) [PMID 29395067]; LSM14A (BioGRID) [PMID 29395067, 29510985, 35271311]; LSM2 (BIND/IntAct/DIP/BioGRID/HPRD) [PMID 11920408, 15231747, 19628699, 26344197, 29395067, 32296183 and 1 more]; LSM3 (BIND/IntAct/DIP/BioGRID/HPRD) [PMID 11920408, 15231747, 19628699, 25416956, 26344197, 26871637 and 3 more]; LSM4 (BIND/IntAct/DIP/BioGRID/HPRD) [PMID 11920408, 15231747, 19628699, 25416956, 26344197, 27247266 and 2 more]; LSM5 (IntAct/DIP/BioGRID/HPRD) [PMID 11920408, 19628699, 28514442, 33961781]; LSM6 (BIND/IntAct/DIP/BioGRID/HPRD) [PMID 11920408, 15231747, 19628699, 28514442, 29395067, 33961781].
LSM1 interacts with LSM7 (IntAct/DIP/BioGRID/HPRD) [PMID 11920408, 19628699, 29395067, 33961781]; LSM8 (HPRD) [PMID 11920408]; MAX (BIND) [PMID 12808131]; MCCD1 (IntAct/BioGRID) [PMID 32296183]; MEX3B (BioGRID) [PMID 29395067]; MPDU1 (BioGRID) [PMID 15231747]; MYC (BIND) [PMID 12808131]; N4BP1 (BIND/BioGRID) [PMID 15231747]; NARS1 (BIND/IntAct/BioGRID/HPRD) [PMID 15231747]; NBDY (IntAct) [PMID 27918561]; NDUFAF3 (BIND/HPRD) [PMID 15231747]; NSD2 (BioGRID) [PMID 22939629]; P3H1 (BioGRID) [PMID 22863883]; PAN2 (IntAct/BioGRID) [PMID 27173435]; PATL1 (IntAct/BioGRID) [PMID 20584987, 22939629, 29395067, 32296183, 33961781]; PATL2 (IntAct) [PMID 20584987]; PCID2 (BioGRID) [PMID 26344197]; PI4KB (BioGRID) [PMID 33961781]; PRPF3 (BioGRID) [PMID 22939629, 26344197]; PRPF4 (BioGRID) [PMID 22939629]; PRPF6 (BioGRID) [PMID 29395067]; PSMB5 (BIND/IntAct/BioGRID/HPRD) [PMID 15231747, 32296183]; PSMB8 (BIND/IntAct/BioGRID/HPRD) [PMID 15231747, 32296183]; PTPRC (HPRD) [PMID 8980254]; RAB14 (BioGRID) [PMID 33961781].
LSM1 interacts with RIGI (BioGRID) [PMID 32513696]; RRP1B (BIND/IntAct/BioGRID) [PMID 15231747]; SMC1A (BioGRID) [PMID 35271311]; SMN1 (BioGRID/HPRD) [PMID 10851237, 29395067]; SMN2 (BioGRID/HPRD) [PMID 10851237, 29395067]; SNRNP40 (BioGRID) [PMID 29395067]; SNRNP70 (BioGRID) [PMID 29395067]; SNRPA (BioGRID) [PMID 29395067]; SNRPB (BioGRID) [PMID 29395067]; SNRPB2 (BioGRID) [PMID 29395067]; SNRPD1 (BioGRID) [PMID 29395067]; SNRPD2 (BioGRID) [PMID 22939629, 29395067]; SNRPD3 (BioGRID) [PMID 22939629]; SNRPE (BioGRID) [PMID 26344197, 29395067, 33961781]; SNRPF (IntAct/BioGRID) [PMID 28514442, 29395067, 33961781, 35271311]; SNRPG (BioGRID) [PMID 29395067]; SOWAHA (IntAct/BioGRID) [PMID 27173435]; SPOUT1 (BioGRID) [PMID 35271311]; TAF1 (BIND) [PMID 12808131]; TAGLN (IntAct) [PMID 32774160]; TCL1B (IntAct/BioGRID) [PMID 32296183]; TFCP2 (BioGRID) [PMID 26871637]; TMEM214 (BIND/IntAct/BioGRID/HPRD) [PMID 15231747]; TOP3B (BioGRID) [PMID 34709727]; TRIM24 (BioGRID) [PMID 35803934].
LSM1 interacts with TRIM67 (BioGRID) [PMID 36215168]; UBE3A (BioGRID) [PMID 22863883]; UPF2 (BIND/IntAct/BioGRID/HPRD) [PMID 15231747]; USP39 (BioGRID) [PMID 29395067]; UXT (BIND/IntAct/BioGRID/HPRD) [PMID 15231747]; VPS11 (BIND/IntAct/BioGRID/HPRD) [PMID 15231747]; WASL (BioGRID) [PMID 22939629]; XPO1 (BioGRID) [PMID 26673895]; XRN1 (IntAct) [PMID 20584987]; ZBTB33 (HPRD) [PMID 15231747]; ZFHX3 (BioGRID) [PMID 29395067]; ZMYM1 (BioGRID) [PMID 29395067, 33961781].
LSM1 is in a complex with LSM2 (CORUM) [PMID 15711010]; LSM3 (CORUM) [PMID 15711010]; LSM4 (CORUM) [PMID 15711010]; LSM5 (CORUM) [PMID 15711010]; LSM6 (CORUM) [PMID 15711010]; LSM7 (CORUM) [PMID 15711010].